Organism: Homo sapiens
Source: Harmonizome dataset DISEASES Text-mining Gene-Disease Association Evidence Scores
Set type: disease
Association: gene-disease associations from automated text-mining of biomedical literature
Measurement: association by text-mining

Genes (1527):
SHBG INS GNRH1 SULT2A1 TNFRSF1B AMH HTR3A CRP POMC LEP TNF SLC6A4 PRL IGF1 CRH FBN3 INSR FSHR IGFBP1 DENND1A HSD3B1 MRAP VPS33B RNASEL IRS1
TAC1 CCK AVP RETN IL6 GHRL FST NAMPT TPH1 CSHL1 CD79A PHB2 CD4 LCT SERPINE1 HLA-C AR SCN5A PPARG GUCY2C IL1B LHCGR CAPN10 CRHR1 GDF9
SST HTR1A NPR1 BMP15 OTC TRAF3IP2 TRPV1 STAR LVRN NPS CYP17A1 FTO IGFBP3 ALB CYP19A1 DRD2 ARX HLA-A HTR3E FBXL19 COG2 RBP4 COMT HSD11B1 AGGF1
SLCO2A1 THADA ITLN1 IRS2 MLN IL1RN KCNH2 SALL1 LTF RNASEH2C CYP21A2 HTR3D BDNF FOS HTR3B APOA1 RARRES2 HSD3B2 NGF HSD17B6 KLB HLA-B PON1 MICA H6PD
GRID2 NPY SOD2 GAST ATP12A ATP4A NDUFA5 HPGD NR3C1 PLG S100A12 MGAM VIP APOB TCF7L2 GOT2 PPP1R12A CD68 DCDC1 MAOA CALCA ACTR6 ZNF106 SERPINA12 OCLN
AKT1 CHGA TRH PYY ESR1 HTR2A TNIP1 ERAP1 TBX5 LCE3C LYZ IL2 KCNQ1 MEFV LCE3B TNFSF15 GOT1 HTR4 ADCYAP1 ITM2B IGF2 FOXL2 MMP2 IL10 HLA-E
TNFAIP3 RCN3 HSD17B1P1 CKAP5 ALMS1 FGF19 GPX5 F2RL1 GPX4 B3GAT1 SGTA ICAM1 TH HSF4 SEM1 IL17A GPX1 SHH TGFB1 SRD5A1 XPR1 ALPP TACR1 SBDS GHRH
GRM1 ALPG HLA-DRA IGFBP2 ALPL IL1A SP6 TMEM67 GPR83 GNB3 RNF114 LRP5 ADRB3 ZNF816 PRTN3 HSPG2 TJP1 PPIG MMP9 CYP11A1 LIPE GNRHR LEPR F2 CCL2
TACR2 POTED POTEB MIR3118-1 SELE ADIPOR1 ANKRD11 MMP3 REN PTH ASIC3 TIMP1 SLC1A6 NR5A1 INSL3 NAT9 GCG PEA15 ADIPOR2 HTR3C AMFR FTL CAT TLR4 MTHFR
NCAM1 TEF CTSC FGD1 MPO TRAV38-2DV8 FN1 GRIK3 LCE3D TPH2 ADRA2A S100A9 DBH VWF HOXA1 ACE HLA-DRB1 PARM1 ETV3 CNR1 PPARA SLC2A4 TNFRSF11B GAN CWC15
VIPAS39 CSF2 SLC17A6 CXCL8 C4A NHERF1 POR CCKAR GNPDA2 ATP5MF FAM86DP VCAM1 GLMN KIF7 COG6 TOB1 GATA6 IHH PC WWOX FEM1B CYP2D7 CRHR2 INHA FTH1
COMP IGHV3-43 LMNA GPR173 GLI3 LPA NAGLU CYP2D6 GJA1 LIMK1 CBS LCN2 TIPE3 FMR1 DRD3 KCNJ2 SORBS1 GGT1 CYP2C9 TCF7 F3 MTHFSD IFIT3 RNASEH2B EXT2
F10 C3 EDN1 KLF16 FGFR4 FGA SERPINC1 LTA RASA1 HSPD1 VPS18 RNF138 ITGAM PDE4A CYP11B1 VPS72 BCHE MSL3 SH3BP5 MAPK3 SLC2A1 FOXC2 TRIM21 FABP4 SERPINA6
NTS DRAM2 IL18 EXT1 ELANE ANKS1B ROGDI AQP8 ATP5PF MCF2L2 PLAT PRKAG3 OFD1 ESR2 VPS33A ACHE PPAN FEM1C MGP VDR YEATS2 SCG2 FSHB BGLAP FHIT
G6PC1 CBLN1 GJB2 NCOA1 LMX1B F8 RAB3GAP1 SLC22A5 KISS1 IFNA1 HGSNAT PSG1 LAMP5 PTGS2 MMP1 ACP3 TADA2A RAI1 GTF2I SEC16B IL2RA UBASH3B KCTD15 LHB IL23R
PDXP JUN SMUG1 IGF2R IGSF1 RO60 ECI1 GPD1L KCNE1 TNFRSF1A OCRL ITGAL SMAD2 CD19 APMAP CASP3 TF HP CD34 LPIN2 BLTP1 TCOF1 UCN S100A8 PAEP
SULT4A1 LPP SLC26A4 HPR MC4R PTPN22 NAV2 HTR6 IL1RAPL1 UCN3 IFT46 SCARF2 NTRK3 PSTPIP2 EFS SAA1 P2RX3 CHRNA4 HSPE1 USP8 HBA2 MEN1 HSP90AA1 VEGFA NOD2
FAIM2 AHSG P2RY4 SPIDR NAA50 CYP1A1 AGPAT2 CETP LY96 DYNLT1 TGM4 MRPL23 HSD11B2 PRRC2A MVK B2M PPY HTR7 CSN1S1 SIGIRR SOCS7 CD69 NOTCH1 SLC2A3 RNASEH2A
ARHGAP42 DTNBP1 HMGCL NSL1 PDCD2 CD58 CLIP2 DHODH SPATA17 CYP2B6 BCS1L HOXA3 BAZ1B PLCL2 IDH2 OPRM1 HSD17B13 GCNT3 NHLH1 CHD7 AMHR2 MACF1 RBPMS SELP AKT2
NBEA AVPR2 B3GLCT INSIG1 OMA1 CCL20 HMGCR KIR2DL2 CHRM1 HSPA4 RNF10 AGER BMP4 HSD17B3 KIR2DL1 CPB2 REL KCND3 PPFIBP1 IGKV3-15 HRH4 GPC3 ECHS1 TP63 HAMP
STAT3 PLA2G7 IDH1 TP53 FERMT1 PNMT GMEB1 CCHCR1 CRLF1 SLC2A8 CD38 SLC27A4 TBC1D4 PAPOLB ITGA2 HLA-DRB4 GNAQ TLR2 HOXC4 ZNF778 MRPL49 SERPINA11 SLC6A3 ANGPT2 CYC1
KCNJ11 PDYN NPM2 FOXP3 TGFB3 HCRT TRPV4 TM4SF4 RABL2A RABL2B NOS3 P2RY1 CS IGFBP4 FAAH TDP1 PDLIM1 KRIT1 GOLGA6B GOLGA6A MSL2 KCNQ4 ACAN BMP6 HLA-DRB5
MLNR CDSN MSX1 TCHH PTHLH JCHAIN PITX2 CLCN2 SHOX PGR GSK3B RPS27L MIR146A ADAD1 IMMP2L NEGR1 CXCL10 SLC12A8 SOX18 COL3A1 NFKBIA ZNF423 RAB27A ADRB2 NIPBL
F5 IL22 HADHA PNP SCN8A NUCB2 CHRNA6 PROK2 DPT CARD14 HOXD3 CMKLR1 COLQ CARTPT UST PSTPIP1 KCNQ5 GTF2IRD1 FEV CLDN1 FOXJ2 ANAPC11 GRP C1QTNF3 NLRP3
CHAT SAMHD1 PHOX2B PTEN NPPA IFNLR1 TAF7 ACADM NBEAL1 CSF3 DNAH8 GIP TSPO ITGA2B ZNF92 CAPN5 CNTNAP5 RPGRIP1L AREG KIR3DL2 AKR1C1 MLPH GCDH EN2 MRC2
DLG3 GAL CHRNB3 MEGF6 PADI6 CCR10 PRKAA1 TSPAN3 TIMM8A PNPLA2 TRPA1 QTMAN FGF1 CNGA1 APOH DEGS2 RORA GAB1 CCKBR VPS39 MTNR1B PROS1 NOVA2 ACVR2A IFI44L
HOXB1 AFF3 CD40LG IGLV3-10 RSPO1 TSPYL1 ACADS ACADVL PDCD10 SNTA1 BOC ZC3HAV1 ALDH3A2 CDIPT PCDHA10 AMD1 SIGLEC11 GZMA BHLHE22 SFTPA1 IKBKG PRF1 CORT SLC25A40 VIPR2
HACL1 HOXB3 CTXN2 TEAD2 HMCN1 CNOT2 AHI1 BMPR1A SALL3 KISS1R ENO1 HAND2 NR1D1 EYA1 GNS TXNIP NR5A2 CTPS1 PARP10 DNALI1 GAP43 SF3B4 RELN EIF2B4 AFM
STAT4 SALL4 IGF1R GTF2F1 TLR3 DAZAP2 DHTKD1 ARHGEF1 PTER CDKN1C CYS1 HADH DYNC1I2 GLI2 NAP1L4 ETFDH ADH5 OBSL1 KLF10 PHLDA2 CCBE1 CTCF MECOM PADI4 TGM1
TSSC4 SKP1 RNMT NSUN2 ASCL2 FKTN L1CAM WDR20 CUL7 SNRPN GRB10 TNFSF12 HPRT1 FGF8 ZNF214 ZFP57 NINJ2 LIG4 COX6A1 ZNF215 NINJ1 TSPAN32 GJC2 ESPL1 CDKL5
CAPRIN2 GPC4 IFT172 HNF1B FLNA HOXD13 PEG3 MECP2 ABCC8 PCNT PLAGL1 PTF1A PCDH19 CCM2 FOXF1 SMC1A C11orf21 NCF4 SMC3 GSTM2 TRPM5 NLRP2 HAVCR1 RAD21 ZNF143
AK6 PPT1 PQBP1 IGF2-AS HDAC8 HOXA5 MNX1 GPX7 TRAP1 WT1 OPHN1 CD200R1 ZNF708 ZNF138 TGFB2 LCMT2 LATS1 GPR35 C4B AFP WAPL RPS6KA3 KDM6A DOK6 NLRP7
GALNS NSF ZBTB35 GNAS MAP2 BBS4 NDST1 GOT1L1 LYVE1 DNMT3L SLC1A3 CMC1 FOXL1 KDM1A ESRRG SNU13 PCSK5 ZIC3 MSX2 VRK1 CLEC3A NKX2-2 WNT5B CLEC2B MATN3
ACVRL1 HOXB5 DLK1 RNF167 GSTP1 SLC16A2 CLEC10A TARBP2 EFNB2 FUT4 USP4 GLS2 ATP8B1 ZNF132 PON2 TBL1X OGDH IFNA2 CIDEB SGCE CTSS NHS MAF SLC67A1 CARD10
GLI1 CAV3 CD200 TBL1Y TRIO SLC16A1 ZNF133 PDLIM7 AATF TAF1 GCH1 GSTT4 GSTT1 PRKAR1A PHLDA1 DAB2 RAP1A KHDC3L SPG7 ASCL1 PHOX2A CLPS ZC3H12D TNFRSF21 GJB1
LMO1 BBS2 KCNA2 SPP1 SLC18A3 AFF2 YARS1 CA3 MYO9A KNL1 LIG3 DLST PTH1R TRPM1 CALU PNLIP SH3BP2 CACNA1C OTX2 CNMD TIE1 SAMSN1 DR1 ATRX GREM2
ASS1 NR0B1 PLEC ADGRV1 NFKBIL1 RYR2 SIN3B NTF3 GPD1 AP1AR SPAG7 EPHB4 NOTCH3 EPHB3 ALDH2 TRPV6 LHX4 BST2 PLP1 ERBB4 HYOU1 SH3KBP1 PSMA3 ABCB11 UPK3A
SCN3B NOTCH4 ATP6AP1 CPOX RPLP0 EN1 TOLLIP P2RX4 GPR161 CYP2C19 UCN2 SCN1B FAF2 NXPH1 POLR2G SLC17A7 SCN3A KCNJ8 CA10 SESN1 STOX1 OPRL1 KCNE2 GET3 PAX7
LDHD ZNF222 RNH1 CLEC2A OR2H2 PORCN ATP2B4 TSKU RNASEH1 CLIP3 FGF10 CTNNA3 AQP10 PRKG1 TADA3 PRAMEF20 HTR1E CDC5L GSTM1 CBX3 STAB2 CHRM2 PANK1 TNNT3 B3GAT2
PYCARD GABPA GPBAR1 P2RX2 GCK CENPV OR2B2 NCK1 EPHB2 ZP3 GCM1 ACTB ZNF148 GNG8 MYOD1 GALE GLS FANCB FLT4 COX5B KLRK1 DCN MAP4 FGFR3 SLC10A2
ACTG1 MAML2 NHERF4 GET1 CPT2 KPNB1 DIO2 FBXO44 CD3E DAND5 RASGRF1 TMEM131 CIB1 C4BPA DDX4 DMBT1 CFB APOBEC3G FNTA SMARCB1 EEF1A1P6 OR10K1 CLDN7 MIA CRTAC1
COL2A1 IL17RA PDGFRB NPR3 CELA1 SUGP1 OMD RNF39 PPP1R11 BMP7 GLUD2 TBX20 CELA3B WEE1 SLC22A4 ELL POU5F1B PAFAH1B1 CAPN8 CYP2C8 FAXDC2 THBD GUCA2B CFI HLA-DQB3
ADA CCR9 TACR3 VAC14 GLUL LTBR GSTA3 DUT BBS10 GSTA2 GSTA4 ETV6 HTR5A TLR8 PTPRK SLCO6A1 PCK2 GABARAPL1 GSTA1 CD1C CCL16 SDC2 PROKR1 TARP SIN3A
PEX16 PNOC PSME4 SPPL2A PPIB VIT NECTIN1 HTR2B NOL3 RBM38 ABCD4 UGT1A3 APP TNFRSF17 BMP2K DNTT AMY2A CCL11 ETS1 HADHB AMT ARPP21 ADRA2C IFITM2 CGN
TJP2 ITGB7 ATP5PO SCN4A MPDZ MED28 PDZD2 CNTNAP2 STYK1 MMP12 ZNF350 NLGN2 P2RX7 PSMA4 TYRO3 UGT1A10 UGT1A8 PDIA3 NNAT RAN EDN2 UGT1A5 ORM2 UGT1A4 FCN1
NR1H4 TK2 TXN RASSF3 NDUFAB1 HCN4 PNN ACP2 FOSL2 HSPA2 CLTC POU5F1 HCN2 CYP3A4 DNER MAP3K3 GRIN2B LHFPL6 OAS2 CD81 MTDH SERPINB8 TRAF6 UGT1A7 COL1A1
NAT2 ESPN VEGFC UGT1A9 ATP11A S100A10 ZNF395 PYGB RPTOR NFIA DNMT1 EEF1A1 MARK4 ODC1 PYGL GAD1 FBXW2 ASIC1 SPTBN1 CCN2 HNRNPF SCG3 FCGR3A PAX3 NLRP6
SLC35A2 RUNX2 NF2 TNFSF8 BSN GZMK MICB FANCA SV2A SOD3 UBR1 SAG TERF1 PYGM HBB TLR5 RRM1 BMP1 CTCFL GPR176 LILRB2 SLC2A10 PDPN RXRA RAD51B
AFDN GRIK1 CD163 PRLH CD55 APOBEC3B MSLNL TIMP3 CTSK IGBP1 LRCH4 PCK1 IGHMBP2 ERBB3 CTLA4 TLX3 KCNN3 HERC2 ITIH1 FUS DEFB4A LMNB1 CLEC4C MT4 KHSRP
NFKB1 GNAT1 NDUFS2 IFIT1 TRPM8 MADCAM1 IBSP JAK3 BLOC1S6 SYN1 PRKN HNRNPDL FANCD2 RBBP9 APEH TUB PTPN12 MME PKN1 PRDX6 CA8 FDX1 IL12B CCNE1 PTPRD
TRIM5 EPB41 STS HRAS LDHA IL11RA NPAS2 ENO2 DNAJC16 LRP1B SLC29A1 FGF22 CYTL1 PXDN TANC1 DGAT2 UBE2K CCL5 APOLD1 SLC1A7 MYLK3 AGAP2 HRH2 TNFSF9 HNRNPC
PTPRC RPSA CD109 TLR6 CD2BP2 ATAD3C ANO7L1 MMP11 SHKBP1 EPHA4 ABCE1 TET2 AQP4 CD177 BMP8A KLK8 IVD MMP10 PIK3CA ELOVL6 NUP62 GPT HLA-DPA1 FBLN2 SMPD1
HNRNPA2B1 TRO AHRR SLC2A4RG SEBOX FABP6 MTX3 PAX6 ALDH9A1 ARHGEF16 GABRE FAM131C MYLK ENTPD1 MDH2 PROK1 HBD FAT1 ENTPD5 TYK2 PDGFB EEF2 PLAG1 MYCN OR6B2
MIR191 CPT1A AAAS MDH1 RPS6 GLUD1 CD70 NEDD4 RIPK4 CBR1 THRSP CARS1 SLC29A2 IFIH1 NOC2L PHF12 ARHGEF19 MMP7 HMGA2 CDKN1A AQP9 VIPR1 MAK CNDP1 RAMP3
CASP7 RAB4A FBLIM1 SP9 CFP PDCD1 MIR10A TOP3A FGR KMT2A SPSB1 CCL21 IGHE SERPINB5 IRF3 IARS1 MAPK1 EPAS1 TARS1 COIL ACSL1 CD80 FLG LTBP1 TRPV2
DAPK1 CPE PIK3C2A PDCD4 RASSF5 IL17C TRPV3 RPL26 GLO1 GADD45A AOPEP KLK1 IL13 H2AC20 STIM1 H2AC18 H2AC19 REXO1L1P DCPS ADRA1B MEP1A BGN IDO1 TLR9 ZKSCAN7
HLA-DQB1 MMP26 SH2D1A HSPA1B UBD UCP2 SORBS2 HIF3A NCAN PDE8A MEF2A VGF FICD RAB5B SERBP1 PTCH2 CD151 GNPTAB ADCY1 LPAR2 HAS2 IMMT HOPX KLK13 SPINK5
CSN3 SFPQ CXCL9 RGMB FBXO7 PTK2 IRAK1 HIF1A UGT1A1 YWHAZ ATIC CLDN4 MAPT TRPC4 ADCY6 NOS2 S100A1 FSCN3 WASF3 P2RX1 TLR7 IL23A SLC12A3 PF4 SNRNP40
TFPI2 CYREN CTSG ADM P2RY2 SLC1A2 MMP16 SPARC AIRE PTPN11 LTBP3 CD8B SLC22A16 PXN GC CSN2 CSF1R ENHO FRY GPI KPNA3 SRY MIR21 DISC1 RAMP2
SLC37A4 SDC3 AGK PTTG1 ATG16L1 TLR1 RUNX1 LDHC TFAP2A GJC1 RAB3A TCF4 CCNG1 KLK6 FSCN2 IL1R2 ACAP3 KCNK2 AHR SLC5A8 KAT2A MGLL CTNNB1 STIP1 C5AR1
RAMP1 GPR4 SUOX HLA-DPB1 PGRMC1 TTR CXCR3 ACTA2 TAGLN MPV17 IL10RA DUSP12 PRKCZ LPIN1 OAT SEMG1 TRPM6 CALB1 NOD1 EDN3 FGF21 UBE2H SLC45A2 TTK PGK1
RAB10 HSD17B2

Gene list: syndrome
A disease comprised of a group of signs and symptoms that occur together and characterize a particular abnormality. (Human Disease Ontology, DOID_225)
